# regulation of growth

Organism: Homo sapiens
Source: Gene Ontology annotations
Aspect: biological process
Further genes annotated only to more specific terms: 479
Evidence codes: IEA electronic annotation; ISS sequence or structural similarity; NAS non-traceable author statement

Any process that modulates the frequency, rate or extent of the growth of all or part of an organism so that it occurs at its proper speed, either globally or in a specific part of the organism's development.

Genes annotated directly (6):
- PPP2R1A (protein phosphatase 2 scaffold subunit Aalpha): involved in, NAS PMID:11360189
- GAP43 (growth associated protein 43): involved in, IEA
- PPP2CA (protein phosphatase 2 catalytic subunit alpha): involved in, NAS PMID:11360189
- LRP12 (LDL receptor related protein 12): involved in, NAS PMID:9927190
- SOCS6 (suppressor of cytokine signaling 6): involved in, IEA
- DLL1 (delta like canonical Notch ligand 1): involved in, ISS; IEA

Identifier: GO:0040008
Parent terms: is a regulation of biological process
Regulates: regulates growth
Child terms with annotated genes: regulation of cell growth (364); cell competition in a multicellular organism (1); regulation of growth rate (5); negative regulation of growth (192); positive regulation of growth (213); regulation of developmental growth (227)
